# PMC4521181-oncsis201520x8.pdf-89-TBX15 TBX15

Organism: Homo sapiens
Source: Enrichr library Rummagene transcription factors
Set type: gene sets mined from supplementary tables of open-access papers
Resource: https://rummagene.com/

Genes (76):
- IL15 (interleukin 15)
- SEC14L3 (SEC14 like lipid binding 3)
- RFX1 (regulatory factor X1)
- TTPA (alpha tocopherol transfer protein)
- ZNF841 (zinc finger protein 841)
- GZMH (granzyme H)
- SUV39H1 (SUV39H1 histone lysine methyltransferase)
- GOLGA3 (golgin A3)
- FBXO42 (F-box protein 42)
- PARD3B (par-3 family cell polarity regulator beta)
- NLGN4X (neuroligin 4 X-linked)
- KLHL17 (kelch like family member 17)
- CITED4 (Cbp/p300 interacting transactivator with ED-rich tail 4)
- ZNF836 (zinc finger protein 836)
- MMP25 (matrix metallopeptidase 25)
- ZNF267 (zinc finger protein 267)
- DTNBP1 (dystrobrevin binding protein 1)
- OR1F1 (olfactory receptor family 1 subfamily F member 1)
- ALG13 (ALG13 UDP-N-acetylglucosaminyltransferase subunit)
- CPXM2 (carboxypeptidase X, M14 family member 2)
- BRINP3 (BMP/retinoic acid inducible neural specific 3)
- RAD1 (RAD1 checkpoint DNA exonuclease)
- RBM33 (RNA binding motif protein 33)
- FOCAD (focadhesin)
- OR2L13 (olfactory receptor family 2 subfamily L member 13)
- RASGEF1A (RasGEF domain family member 1A)
- CARD10 (caspase recruitment domain family member 10)
- ZBTB32 (zinc finger and BTB domain containing 32)
- FGF21 (fibroblast growth factor 21)
- KCNT2 (potassium sodium-activated channel subfamily T member 2)
- ABL1 (ABL proto-oncogene 1, non-receptor tyrosine kinase)
- SLAMF1 (signaling lymphocytic activation molecule family member 1)
- CASQ2 (calsequestrin 2)
- PARP4 (poly(ADP-ribose) polymerase family member 4)
- QSOX2 (quiescin sulfhydryl oxidase 2)
- LGALS12 (galectin 12)
- CRTAM (cytotoxic and regulatory T cell molecule)
- PCDHB1 (protocadherin beta 1)
- PPP2R3C (protein phosphatase 2 regulatory subunit B''gamma)
- PDCL (phosducin like)
- ALDOC (aldolase, fructose-bisphosphate C)
- OR1F2P (olfactory receptor family 1 subfamily F member 2 pseudogene)
- GYS1 (glycogen synthase 1)
- ZBTB25 (zinc finger and BTB domain containing 25)
- SCAP (SREBF chaperone)
- SECTM1 (secreted and transmembrane 1)
- GZMB (granzyme B)
- AFF4 (ALF transcription elongation factor 4)
- BACH2 (BACH transcriptional regulator 2)
- TRMT10B (tRNA methyltransferase 10B)
- IFITM3 (interferon induced transmembrane protein 3)
- SGCZ (sarcoglycan zeta)
- FUCA2 (alpha-L-fucosidase 2)
- CROT (carnitine O-octanoyltransferase)
- HAPLN4 (hyaluronan and proteoglycan link protein 4)
- IFITM2 (interferon induced transmembrane protein 2)
- FGF23 (fibroblast growth factor 23)
- NLGN4Y (neuroligin 4 Y-linked)
- ZDHHC22 (zDHHC palmitoyltransferase 22)
- GNB1 (G protein subunit beta 1)
- RAD51 (RAD51 recombinase)
- IBTK (inhibitor of Bruton tyrosine kinase)
- SLC52A2 (solute carrier family 52 member 2)
- SACK1C (scaffolding CK1 anchoring protein C)
- ELP1 (elongator acetyltransferase complex subunit 1)
- SLC52A1 (solute carrier family 52 member 1)
- GOLGA1 (golgin A1)
- SRSF5 (serine and arginine rich splicing factor 5)
- TUT1 (terminal uridylyl transferase 1, U6 snRNA-specific)
- AP4S1 (adaptor related protein complex 4 subunit sigma 1)
- NKX6-2 (NK6 homeobox 2)
- NT5C (5', 3'-nucleotidase, cytosolic)
- HTR2B (5-hydroxytryptamine receptor 2B)
- GPRASP1 (G protein-coupled receptor associated sorting protein 1)
- RNF141 (ring finger protein 141)
- ZNF319 (zinc finger protein 319)

Study: PMC4521181
